Compound: stanozolol
Species: Homo sapiens
Database: DSigDB
Evidence: text mining of abstracts

Genes named with it (1):
- AKR1B1 (aldo-keto reductase family 1 member B): PMID 20020362, 20020362, 21823523, 24769977, 22231507
